Set: Myoblast
Species: Homo sapiens
Database: Enrichr library Jensen TISSUES
Set type: genes or proteins expressed in a tissue or cell type
Resource: http://tissues.jensenlab.org/

Genes (99):
- MYRF (myelin regulatory factor)
- SRF (serum response factor)
- IRS1 (insulin receptor substrate 1)
- MYH2 (myosin heavy chain 2)
- TAF3 (TATA-box binding protein associated factor 3)
- MEF2C (myocyte enhancer factor 2C)
- LINCMD1 (long independently transcribed non-coding RNA, muscle differentiation 1)
- DMD (dystrophin)
- UCP3 (uncoupling protein 3)
- AKIRIN1 (akirin 1)
- FBXO32 (F-box protein 32)
- TPM2 (tropomyosin 2)
- DMPK (DM1 protein kinase)
- SLC2A1 (solute carrier family 2 member 1)
- MAP2K7 (mitogen-activated protein kinase kinase 7)
- FRG2 (FSHD region gene 2)
- MEF2D (myocyte enhancer factor 2D)
- IGF1 (insulin like growth factor 1)
- MYOG (myogenin)
- MYF6 (myogenic factor 6)
- PAX3 (paired box 3)
- MAPK8 (mitogen-activated protein kinase 8)
- SLC2A4 (solute carrier family 2 member 4)
- ACTG1 (actin gamma 1)
- ACTB (actin beta)
- CCND1 (cyclin D1)
- CDON (cell adhesion associated, oncogene regulated)
- MYC (MYC proto-oncogene, bHLH transcription factor)
- ACTC1 (actin alpha cardiac muscle 1)
- MYH1 (myosin heavy chain 1)
- ACVR2B (activin A receptor type 2B)
- MYMK (myomaker, myoblast fusion factor)
- EMD (emerin)
- ADAM12 (ADAM metallopeptidase domain 12)
- PPARG (peroxisome proliferator activated receptor gamma)
- RUNX2 (RUNX family transcription factor 2)
- BMP2 (bone morphogenetic protein 2)
- MYH4 (myosin heavy chain 4)
- FGF2 (fibroblast growth factor 2)
- MYOD1 (myogenic differentiation 1)
- FRG1 (FSHD region gene 1)
- SIX1 (SIX homeobox 1)
- HDAC5 (histone deacetylase 5)
- ANKRD2 (ankyrin repeat domain 2)
- CTNNB1 (catenin beta 1)
- BARX2 (BARX homeobox 2)
- CHL1 (cell adhesion molecule L1 like)
- FGFR1 (fibroblast growth factor receptor 1)
- NOTCH1 (notch receptor 1)
- IGF1R (insulin like growth factor 1 receptor)
- MYH6 (myosin heavy chain 6)
- DUX4L5 (double homeobox 4 like 5 (pseudogene))
- CCND3 (cyclin D3)
- MEF2A (myocyte enhancer factor 2A)
- IGF2 (insulin like growth factor 2)
- PPARGC1A (PPARG coactivator 1 alpha)
- TNF (tumor necrosis factor)
- MAPK3 (mitogen-activated protein kinase 3)
- INS (insulin)
- E7EN36
- UTRN (utrophin)
- MAP2K6 (mitogen-activated protein kinase kinase 6)
- HSA-MIR-133A-3P
- GJA1 (gap junction protein alpha 1)
- MSTN (myostatin)
- DYSF (dysferlin)
- PAX7 (paired box 7)
- CKM (creatine kinase, M-type)
- RBM24 (RNA binding motif protein 24)
- AKT1 (AKT serine/threonine kinase 1)
- VCL (vinculin)
- DOCK1 (dedicator of cytokinesis 1)
- TRIM63 (tripartite motif containing 63)
- MYOF (myoferlin)
- HDAC4 (histone deacetylase 4)
- SRC (SRC proto-oncogene, non-receptor tyrosine kinase)
- MBNL1 (muscleblind like splicing regulator 1)
- CDH2 (cadherin 2)
- IGFBP5 (insulin like growth factor binding protein 5)
- JUN (Jun proto-oncogene, AP-1 transcription factor subunit)
- RHOA (ras homolog family member A)
- FOXO1 (forkhead box O1)
- FGFR4 (fibroblast growth factor receptor 4)
- FGF13 (fibroblast growth factor 13)
- MYH3 (myosin heavy chain 3)
- CAV3 (caveolin 3)
- DUX4 (double homeobox 4)
- TTN (titin)
- CASP3 (caspase 3)
- CAST (calpastatin)
- NACA (nascent polypeptide associated complex subunit alpha)
- TGFB1 (transforming growth factor beta 1)
- CELF1 (CUGBP Elav-like family member 1)
- FST (follistatin)
- MIR206 (microRNA 206)
- SMAD3 (SMAD family member 3)
- CDH17 (cadherin 17)
- MYF5 (myogenic factor 5)
- RPS6KB1 (ribosomal protein S6 kinase B1)
